Organism: Danio rerio
Source: Gene Ontology annotations
Aspect: biological process
Evidence codes: IBA biological aspect of ancestor; IDA direct assay; IEA electronic annotation

Genes annotated directly (3):
- get3 (guided entry of tail-anchored proteins factor 3, ATPase): acts upstream of or within, IDA PMID:27458190
- sgtb (small glutamine rich tetratricopeptide repeat co-chaperone beta): involved in, IBA
- ubl4a (ubiquitin like 4A): involved in, IEA; IBA

Further genes annotated to more specific terms (2):
sec61a1b, sec61g

GO term: post-translational protein targeting to endoplasmic reticulum membrane
The targeting of proteins to a membrane that occurs after their translation. Some secretory proteins exhibit posttranslational transport into the endoplasmic reticulum (ER) lumen: they are synthesized in their entirety on free cytosolic ribosomes and then released into the cytosol, where they are bound by chaperones which keep them in an unfolded state, and subsequently are translocated across the ER membrane.
Identifier: GO:0006620
Synonyms: posttranslational endoplasmic reticulum membrane targeting; posttranslational endoplasmic reticulum protein-membrane targeting; posttranslational protein endoplasmic reticulum membrane targeting; posttranslational protein targeting to endoplasmic reticulum membrane; posttranslational protein targeting to ER membrane; SRP-independent endoplasmic reticulum protein-membrane targeting
Parent terms: is a protein targeting to membrane; is a protein targeting to ER
Child terms with annotated genes: post-translational protein targeting to membrane, translocation (2)
